Organism: Homo sapiens
Source: miEAA, miRTarBase mature

microRNAs (4):
- hsa-miR-26b-5p
- hsa-miR-449b-3p
- hsa-miR-5189-3p
- hsa-miR-760

microRNA set: GUSB
